Organism: Homo sapiens
Source: Harmonizome dataset DisGeNET Gene-Disease Associations
Set type: disease
Association: gene-disease associations curated from genetic association studies
Measurement: genetic association by data aggregation from genome-wide association and other genetic association studies

Genes (112):
- IRAG1 (inositol 1,4,5-triphosphate receptor associated 1)
- ABCC6 (ATP binding cassette subfamily C member 6)
- CLU (clusterin)
- MTHFR (methylenetetrahydrofolate reductase)
- FLG (filaggrin)
- TGIF1 (TGFB induced factor homeobox 1)
- HP (haptoglobin)
- MTFMT (mitochondrial methionyl-tRNA formyltransferase)
- USP15 (ubiquitin specific peptidase 15)
- CAV1 (caveolin 1)
- CXCL5 (C-X-C motif chemokine ligand 5)
- ACTB (actin beta)
- SBF2 (SET binding factor 2)
- OBSCN (obscurin, cytoskeletal calmodulin and titin-interacting RhoGEF)
- NF1 (neurofibromin 1)
- DOCK9 (dedicator of cytokinesis 9)
- DYM (dymeclin)
- SETD5 (SET domain containing 5)
- GJA1 (gap junction protein alpha 1)
- HTRA1 (HtrA serine peptidase 1)
- MMP9 (matrix metallopeptidase 9)
- SHOC2 (SHOC2 leucine rich repeat scaffold protein)
- MYLK (myosin light chain kinase)
- BRCA1 (BRCA1 DNA repair associated)
- FLVCR1 (FLVCR choline and heme transporter 1)
- MMP2 (matrix metallopeptidase 2)
- CD163 (CD163 molecule)
- CBL (Cbl proto-oncogene)
- DFFA (DNA fragmentation factor subunit alpha)
- TIMP2 (TIMP metallopeptidase inhibitor 2)
- IL1B (interleukin 1 beta)
- ELN (elastin)
- CCER2 (coiled-coil glutamate rich protein 2)
- NOS3 (nitric oxide synthase 3)
- HLA-DRB1 (major histocompatibility complex, class II, DR beta 1)
- RPTOR (regulatory associated protein of MTOR complex 1)
- CRABP1 (cellular retinoic acid binding protein 1)
- SERPINA1 (serpin family A member 1)
- SGCE (sarcoglycan epsilon)
- RNF213 (ring finger protein 213)
- CSF2 (colony stimulating factor 2)
- THBD (thrombomodulin)
- EMD (emerin)
- PLOD1 (procollagen-lysine,2-oxoglutarate 5-dioxygenase 1)
- LRP1 (LDL receptor related protein 1)
- GUCY1A1 (guanylate cyclase 1 soluble subunit alpha 1)
- CXCR6 (C-X-C motif chemokine receptor 6)
- SAMHD1 (SAM and HD domain containing deoxynucleoside triphosphate triphosphohydrolase 1)
- PTPN11 (protein tyrosine phosphatase non-receptor type 11)
- BMPR2 (bone morphogenetic protein receptor type 2)
- ANGPT2 (angiopoietin 2)
- CEBPZ (CCAAT enhancer binding protein zeta)
- SMPDL3B (sphingomyelin phosphodiesterase acid like 3B)
- CXCL8 (C-X-C motif chemokine ligand 8)
- BRCC3 (BRCA1/BRCA2-containing complex subunit 3)
- NLN (neurolysin)
- TIMP1 (TIMP metallopeptidase inhibitor 1)
- RPSA (ribosomal protein SA)
- HLA-A (major histocompatibility complex, class I, A)
- SIX3 (SIX homeobox 3)
- CCR5 (C-C motif chemokine receptor 5)
- TSC22D2 (TSC22 domain family member 2)
- MMP3 (matrix metallopeptidase 3)
- CNOT3 (CCR4-NOT transcription complex subunit 3)
- CFH (complement factor H)
- EPO (erythropoietin)
- ACTA2 (actin alpha 2, smooth muscle)
- PENK (proenkephalin)
- SLC25A1 (solute carrier family 25 member 1)
- OGFR (opioid growth factor receptor)
- MMD (monocyte to macrophage differentiation associated)
- GLA (galactosidase alpha)
- HLA-DQB1 (major histocompatibility complex, class II, DQ beta 1)
- CMC4 (C-X9-C motif containing 4)
- STAT3 (signal transducer and activator of transcription 3)
- LAMC2 (laminin subunit gamma 2)
- KDR (kinase insert domain receptor)
- ATP7A (ATPase copper transporting alpha)
- TCN2 (transcobalamin 2)
- GEN1 (GEN1 structure-specific endonuclease)
- CD40 (CD40 molecule)
- SLC2A10 (solute carrier family 2 member 10)
- ECD (ecdysoneless cell cycle regulator)
- CCL2 (C-C motif chemokine ligand 2)
- ALDH1A2 (aldehyde dehydrogenase 1 family member A2)
- STAMBPL1 (STAM binding protein like 1)
- JAZF1 (JAZF zinc finger 1)
- APLN (apelin)
- PCNT (pericentrin)
- ASL (argininosuccinate lyase)
- CARD14 (caspase recruitment domain family member 14)
- CFDP1 (chromatin remodeling protein CFDP1)
- APOE (apolipoprotein E)
- CASP3 (caspase 3)
- RAPGEF4 (Rap guanine nucleotide exchange factor 4)
- SPTAN1 (spectrin alpha, non-erythrocytic 1)
- JAG1 (jagged canonical Notch ligand 1)
- FBXO25 (F-box protein 25)
- PKD1 (polycystin 1, transient receptor potential channel interacting)
- DYNC2H1 (dynein cytoplasmic 2 heavy chain 1)
- DSC3 (desmocollin 3)
- MAGI2 (membrane associated guanylate kinase, WW and PDZ domain containing 2)
- VEGFA (vascular endothelial growth factor A)
- TGFB1 (transforming growth factor beta 1)
- HLA-B (major histocompatibility complex, class I, B)
- TIMP4 (TIMP metallopeptidase inhibitor 4)
- IL10 (interleukin 10)
- PDGFRB (platelet derived growth factor receptor beta)
- CCL5 (C-C motif chemokine ligand 5)
- CRLF1 (cytokine receptor like factor 1)
- MYRF (myelin regulatory factor)
- HGF (hepatocyte growth factor)

Gene set: Moyamoya Disease
A cerebral arterial disease characterized by constriction of certain arteries at the base of the brain. Blood flow is blocked by the constriction and also by blood clots. (Human Disease Ontology, DOID_13099)
Link: https://www.disgenet.org/browser/0/1/0/C1837418
